Phenotype: normal growth on mitomycin C
Species: Schizosaccharomyces pombe
Database: PomBase single-locus phenotype annotations
Description: A phenotype in which vegetative cell population growth is normal (i.e. indistinguishable from wild type) in a medium containing mitomycin C.
Identifier: FYPO:0004285
Synonyms: normal cell population growth in presence of mitomycin C; normal cell population growth on mitomycin C; normal vegetative cell population growth on mitomycin C
Parent terms: is a normal vegetative cell population growth

Genes whose perturbation gives this phenotype (3):
- rlp1 (RecA family ATPase Rlp1): rlp1delta (deletion, cell growth assay) PMID:15336631
- tsn1 (translin): tsn1delta (deletion, cell growth assay) PMID:18062930
- tfx1 (translin family protein): tfx1delta (deletion, cell growth assay) PMID:18062930
